Organism: Saccharomyces cerevisiae S288C
Source: Alliance of Genome Resources disease annotations
Evidence codes: IEA electronic annotation

Associated genes (1):
- IME2 (protein kinase IME2): implicated via orthology, IEA based on MAK (Hsa)

Disease: retinitis pigmentosa 62
A retinitis pigmentosa that has material basis in mutation in the MAK gene on chromosome 6p24.2.
Identifier: DOID:0110380
Synonyms: MAK-RELATED CONDITION; MAK-RELATED DISORDERS; MAK-RELATED RETINOPATHY; RP62
Parent terms: is a autosomal recessive disease; is a retinitis pigmentosa
